Phenotype: absent Brunner's glands
Species: Mus musculus
Database: Mouse Genome Informatics, Mammalian Phenotype annotations of single-gene genotypes
Description: absence of the branched acinotubular glands found in the submucosa of the duodenum located above the Sphincter of Oddi; their main function is to produce a mucus-rich alkaline secretion (containing bicarbonate) to protect the duodenum from the acidic content of chyme, provide an alkaline condition for the intestinal enzymes to be active (thus enabling absorption to take place), and lubricate the intestinal walls; they also secrete urogastrone, which inhibits parietal and chief cells of the stomach from secreting acid and their digestive enzymes
Identifier: MP:0012520
Synonyms: absent duodenal glands; absent glands of Brunner; absent glandula duodenales; absent glandula duodenales Brunneri
Parent terms: is a abnormal Brunner's gland morphology

Genes whose perturbation gives this phenotype (1):
- Pdx1 (pancreatic and duodenal homeobox 1): Pdx1<tm1Cvw>/Pdx1<tm1Cvw> PMID:8631275
